# TG(20:2n6/20:2n6/20:5(5Z,8Z,11Z,14Z,17Z))

Organism: Homo sapiens
Source: Harmonizome dataset HMDB Metabolites of Enzymes
Set type: metabolite
Association: protein-metabolite associations by manual literature curation
Measurement: association by literature curation

Genes (34):
- SLC27A1 (solute carrier family 27 member 1)
- MTTP (microsomal triglyceride transfer protein)
- APOA4 (apolipoprotein A4)
- CPT1B (carnitine palmitoyltransferase 1B)
- LIPE (lipase E, hormone sensitive type)
- MGLL (monoglyceride lipase)
- CPT1A (carnitine palmitoyltransferase 1A)
- MOGAT1 (monoacylglycerol O-acyltransferase 1)
- DGAT2 (diacylglycerol O-acyltransferase 2)
- APOA1 (apolipoprotein A1)
- CEL (carboxyl ester lipase)
- CD36 (CD36 molecule (CD36 blood group))
- LIPG (lipase G, endothelial type)
- PNLIPRP2 (pancreatic lipase related protein 2 (gene/pseudogene))
- LIPC (lipase C, hepatic type)
- APOB (apolipoprotein B)
- APOE (apolipoprotein E)
- PNLIPRP1 (pancreatic lipase related protein 1)
- CPT2 (carnitine palmitoyltransferase 2)
- LIPA (lipase A, lysosomal acid type)
- P4HB (prolyl 4-hydroxylase subunit beta)
- LPL (lipoprotein lipase)
- CES1 (carboxylesterase 1)
- CETP (cholesteryl ester transfer protein)
- PNPLA4 (patatin like domain 4, phospholipase and triacylglycerol lipase)
- PNLIP (pancreatic lipase)
- LIPF (lipase F, gastric type)
- PLB1 (phospholipase B1)
- PNPLA3 (patatin like domain 3, 1-acylglycerol-3-phosphate O-acyltransferase)
- MOGAT2 (monoacylglycerol O-acyltransferase 2)
- APOA5 (apolipoprotein A5)
- MOGAT3 (monoacylglycerol O-acyltransferase 3)
- APOC3 (apolipoprotein C3)
- DGAT1 (diacylglycerol O-acyltransferase 1)

Link: http://www.hmdb.ca/metabolites/HMDB53494
